Organism: Mus musculus
Source: miEAA, GO Annotations indirect mature

microRNAs (1):
mmu-miR-3076-5p

microRNA set: monomeric IgA immunoglobulin complex (GO:0071748)
